Organism: Candida dubliniensis CD36
Source: Gene Ontology annotations
Aspect: biological process
Evidence codes: IEA electronic annotation

Genes annotated directly (1):
- SOG2 (Sog2p): acts upstream of or within, IEA

GO term: positive regulation of establishment of bipolar cell polarity regulating cell shape
Any process that increases the rate, frequency or extent of the establishment of bipolar cell polarity that regulates the shape of a cell.
Identifier: GO:0061161
Parent terms: is a regulation of establishment of bipolar cell polarity regulating cell shape; is a positive regulation of establishment of bipolar cell polarity; is a positive regulation of establishment or maintenance of bipolar cell polarity regulating cell shape
